# piRNA processing

Organism: Schizosaccharomyces pombe
Source: Gene Ontology annotations
Aspect: biological process
Evidence codes: IBA biological aspect of ancestor

A process leading to the generation of a functional piRNA. piRNAs (Piwi-associated RNAs) are a class of 24- to 30-nucleotide RNAs derived from repeat or complex DNA sequence elements and processed by a Dicer-independent mechanism.

Genes annotated directly (1):
- hen1 (S-adenosylmethionine-dependent methyltransferase): involved in, IBA

Identifier: GO:0034587
Synonyms: piRNA biogenesis; PIWI-associated RNA biogenesis; PIWI-associated RNA processing
Parent terms: is a regulatory ncRNA processing
